Organism: Homo sapiens
Source: miEAA, miRTarBase mature

microRNAs (36):
hsa-miR-1247-3p, hsa-miR-1249-5p, hsa-miR-125a-3p, hsa-miR-1321, hsa-miR-1538, hsa-miR-2278, hsa-miR-3197, hsa-miR-3934-5p, hsa-miR-3976, hsa-miR-4510, hsa-miR-4739, hsa-miR-4745-3p, hsa-miR-4747-3p, hsa-miR-4756-5p, hsa-miR-4779, hsa-miR-5587-5p, hsa-miR-6127, hsa-miR-6129, hsa-miR-6130, hsa-miR-6133, hsa-miR-6165, hsa-miR-6731-5p, hsa-miR-6746-5p, hsa-miR-6784-5p, hsa-miR-6797-5p,
hsa-miR-6801-5p, hsa-miR-6880-5p, hsa-miR-6894-5p, hsa-miR-7-5p, hsa-miR-7154-3p, hsa-miR-764, hsa-miR-765, hsa-miR-766-5p, hsa-miR-7847-3p, hsa-miR-8085, hsa-miR-873-5p

microRNA set: HPCAL1
